Organism: Homo sapiens
Source: Gene Ontology annotations
Aspect: molecular function
Evidence codes: IBA biological aspect of ancestor; IMP mutant phenotype

Genes annotated directly (6):
- RTP5: enables, IBA
- RTP3: enables, IBA
- RTP4: enables, IBA
- RTP1: enables, IMP PMID:15550249; IBA
- RTP2: enables, IMP PMID:15550249; IBA
- REEP1: enables, IMP PMID:15550249; IBA

GO term: olfactory receptor binding
Binding to an olfactory receptor.
Identifier: GO:0031849
Parent terms: is a G protein-coupled receptor binding
